Compound: PD086106
Species: Homo sapiens
Database: Probes & Drugs

Targets (88):
- AKT1 (AKT serine/threonine kinase 1): biochemical pActivity 6.6
- AKT2 (AKT serine/threonine kinase 2): biochemical pActivity 5.7
- AKT3 (AKT serine/threonine kinase 3): biochemical pActivity 6.6
- AXL (AXL receptor tyrosine kinase): biochemical pActivity 6.3
- BRSK1 (BR serine/threonine kinase 1): biochemical pActivity 7.1
- CAMK1 (calcium/calmodulin dependent protein kinase I): biochemical pActivity 5.5
- CAMK2B (calcium/calmodulin dependent protein kinase II beta): biochemical pActivity 5.5
- CAMK2D (calcium/calmodulin dependent protein kinase II delta): biochemical pActivity 6.8
- CAMK2G (calcium/calmodulin dependent protein kinase II gamma): biochemical pActivity 6.3
- CDC42BPA (CDC42 binding protein kinase alpha): biochemical pActivity 6.2
- CDC7 (cell division cycle 7): biochemical pActivity 7.9
- CDK1 (cyclin dependent kinase 1): biochemical pActivity 7.5
- CDK19 (cyclin dependent kinase 19): biochemical pActivity 6.4
- CDK2 (cyclin dependent kinase 2): biochemical pActivity 7.9
- CDK5 (cyclin dependent kinase 5): biochemical pActivity 5.8
- CHEK1 (checkpoint kinase 1): biochemical pActivity 5.9
- CHEK2 (checkpoint kinase 2): biochemical pActivity 7.7
- CLK4 (CDC like kinase 4): biochemical pActivity 7.5
- CSNK1D (casein kinase 1 delta): biochemical pActivity 6.9
- CSNK1G1 (casein kinase 1 gamma 1): biochemical pActivity 5.6
- CSNK1G2 (casein kinase 1 gamma 2): biochemical pActivity 5.9
- CSNK2A1 (casein kinase 2 alpha 1): biochemical pActivity 7.0
- DAPK3 (death associated protein kinase 3): biochemical pActivity 7.1
- DCLK1 (doublecortin like kinase 1): biochemical pActivity 5.6
- DYRK1A (dual specificity tyrosine phosphorylation regulated kinase 1A): biochemical pActivity 6.0
- DYRK1B (dual specificity tyrosine phosphorylation regulated kinase 1B): biochemical pActivity 6.2
- DYRK3 (dual specificity tyrosine phosphorylation regulated kinase 3): biochemical pActivity 7.0
- DYRK4 (dual specificity tyrosine phosphorylation regulated kinase 4): biochemical pActivity 6.1
- FLT4 (fms related receptor tyrosine kinase 4): biochemical pActivity 6.0
- GSK3A (glycogen synthase kinase 3 alpha): biochemical pActivity 6.9
- GSK3B (glycogen synthase kinase 3 beta): biochemical pActivity 6.5
- HIPK2 (homeodomain interacting protein kinase 2): biochemical pActivity 6.2
- HIPK4 (homeodomain interacting protein kinase 4): biochemical pActivity 6.3
- IRAK1 (interleukin 1 receptor associated kinase 1): biochemical pActivity 5.9
- IRAK4 (interleukin 1 receptor associated kinase 4): biochemical pActivity 5.1
- LIMK1 (LIM domain kinase 1): biochemical pActivity 5.9
- LRRK2 (leucine rich repeat kinase 2): biochemical pActivity 6.6
- MAP3K10 (mitogen-activated protein kinase kinase kinase 10): biochemical pActivity 6.9
- MAP3K20 (mitogen-activated protein kinase kinase kinase 20): biochemical pActivity 5.6
- MAP4K5 (mitogen-activated protein kinase kinase kinase kinase 5): biochemical pActivity 6.8
- MAPK1 (mitogen-activated protein kinase 1): biochemical pActivity 5.3
- MAPK12 (mitogen-activated protein kinase 12): biochemical pActivity 5.9
- MAPK13 (mitogen-activated protein kinase 13): biochemical pActivity 6.2
- MAPKAPK2 (MAPK activated protein kinase 2): biochemical pActivity 7.98
- MAPKAPK3 (MAPK activated protein kinase 3): biochemical pActivity 5.8
- MAPKAPK5 (MAPK activated protein kinase 5): biochemical pActivity 6.7
- MARK2 (microtubule affinity regulating kinase 2): biochemical pActivity 7.3
- MARK3 (microtubule affinity regulating kinase 3): biochemical pActivity 7.2
- MARK4 (microtubule affinity regulating kinase 4): biochemical pActivity 8.1
- MELK (maternal embryonic leucine zipper kinase): biochemical pActivity 6.6
- MINK1 (misshapen like kinase 1): biochemical pActivity 7.0
- MKNK2 (MAPK interacting serine/threonine kinase 2): biochemical pActivity 7.6
- NEK4 (NIMA related kinase 4): biochemical pActivity 6.7
- PAK1 (p21 (RAC1) activated kinase 1): biochemical pActivity 7.2
- PAK4 (p21 (RAC1) activated kinase 4): biochemical pActivity 5.6
- PBK (PDZ binding kinase): biochemical pActivity 5.6
- PDPK1 (3-phosphoinositide dependent protein kinase 1): biochemical pActivity 8.8
- PHKG2 (phosphorylase kinase catalytic subunit gamma 2): biochemical pActivity 6.9
- PIM2 (Pim-2 proto-oncogene, serine/threonine kinase): biochemical pActivity 7.0
- PIM3 (Pim-3 proto-oncogene, serine/threonine kinase): biochemical pActivity 7.5
- PKN2 (protein kinase N2): biochemical pActivity 6.5
- PLK4 (polo like kinase 4): biochemical pActivity 7.2
- PRKAA1 (protein kinase AMP-activated catalytic subunit alpha 1): biochemical pActivity 6.1
- PRKACA (protein kinase cAMP-activated catalytic subunit alpha): biochemical pActivity 7.4
- PRKCD (protein kinase C delta): biochemical pActivity 6.5
- PRKCG (protein kinase C gamma): biochemical pActivity 6.7
- PRKCI (protein kinase C iota): biochemical pActivity 8.5
- PRKCZ (protein kinase C zeta): biochemical pActivity 7.7
- PRKD2 (protein kinase D2): biochemical pActivity 7.3
- PRKD3 (protein kinase D3): biochemical pActivity 6.4
- PRKG1 (protein kinase cGMP-dependent 1): biochemical pActivity 8.2
- PRKG2 (protein kinase cGMP-dependent 2): biochemical pActivity 7.7
- PRKX (protein kinase cAMP-dependent X-linked catalytic subunit): biochemical pActivity 8.5
- PTK2B (protein tyrosine kinase 2 beta): biochemical pActivity 6.6
- ROCK1 (Rho associated coiled-coil containing protein kinase 1): biochemical pActivity 7.1
- ROCK2 (Rho associated coiled-coil containing protein kinase 2): biochemical pActivity 7.2
- ROS1 (ROS proto-oncogene 1, receptor tyrosine kinase): biochemical pActivity 6.7
- RPS6KA3 (ribosomal protein S6 kinase A3): biochemical pActivity 6.0
- RPS6KA5 (ribosomal protein S6 kinase A5): biochemical pActivity 6.2
- SGK2 (serum/glucocorticoid regulated kinase 2): biochemical pActivity 6.3
- SIK2 (salt inducible kinase 2): biochemical pActivity 6.6
- SLK (STE20 like kinase): biochemical pActivity 6.9
- SRPK1 (SRSF protein kinase 1): biochemical pActivity 5.7
- STK17A (serine/threonine kinase 17a): biochemical pActivity 7.4
- STK3 (serine/threonine kinase 3): biochemical pActivity 6.3
- SYK (spleen associated tyrosine kinase): biochemical pActivity 7.0
- TSSK1B (testis specific serine kinase 1B): biochemical pActivity 6.6
- TSSK2 (testis specific serine kinase 2): biochemical pActivity 5.8
